Organism: Homo sapiens
Source: ChEA3 tissue library, lymphatic
Content: genes co-expressed with the factor in samples of this tissue

Co-expressed genes (300):
RP11-603K19.1, RP11-631M21.7, HTR5BP, THAP1, CTD-2576D5.3, TMEM14DP, NDUFAF4P4, TMOD4, GJA6P, RP11-277I20.3, DUTP6, SENP7, AC010412.1, AC022405.1, AL513412.1, CTC-260E6.12, RP11-420A21.1, KCNIP4, FRG1KP, RP11-80H18.3, RP11-277I20.2, TSEN15P2, RP11-973N13.2, TATDN1P1, RP3-406A7.5,
HSP90AB4P, RP11-677M14.6, AE000658.25, TPPP2, EDDM3CP, UBE2V2P3, CTB-79E8.3, AKAP10, AC073055.2, AC013262.1, XXYAC-YM21GA2.1, ZFP28, GALNTL5, RP11-391J13.1, MTMR8, RP11-193I22.2, AC104978.1, EEF1B2P5, LEKR1, SCIN, RP3-522J7.5, CSTF1, CTD-2528L19.3, H1-8, PDCL3P6,
RP5-1163L11.2, DPY19L1P2, HNRNPH3P1, TRAPPC2P5, CCDC170, OR8B3, ZNF209P, CCT4P2, OSTCP5, RP11-560G2.2, EEF1A1P30, ZNF847P, ZNF879, AL358852.1, NECAP1P2, AC022153.1, FRG2GP, RNF19BPX, NAA11, UGT1A13P, KRT8P37, NF1P5, CHCHD4P5, AC009945.4, NRBF2P3,
SLC10A7, HIGD1AP8, RP11-51L5.3, AC005758.1, RP11-547M24.1, BTF3L4P4, RP11-204E4.4, MTCO2P31, UBQLN4P2, RP11-674I16.2, AP000866.1, OVOL3, ELOCP2, SOCS5P2, RP11-569G9.7, ANKRD34C, RP11-208G20.3, NTNG1, PDE6H, OR4F7P, KRTAP21-4P, RPL36AP29, ARIH1, AC073610.5, NOG,
AC000367.1, RP11-813P10.1, CICP23, KRTAP4-8, HIGD1AP14, AC078899.3, RPL21P71, CSPG4P3Y, CSPG4P4Y, APOBEC3D, TACC1P1, GPATCH1, COP1P1, REXO1L8P, AC005336.5, BTBD8, RPL18AP8, TUBA3GP, DDX6P2, COX5AP2, RP11-548K12.6, CTD-2275D10.2, QRSL1P2, OR7E1P, RP11-330L19.1,
LARP1BP2, MED15P6, SCGB2B2, RP11-188I24.1, RP11-60C6.5, RP11-274J2.1, TAF13P2, LCE3D, RPL4P6, DNAJB14, PIGUP1, UNC93B4, NRBF2P1, RP11-790I12.6, DUXB, RP3-407E4.4, ECEL1P1, CCDC172, SACK1C, RP11-444J21.2, PPIAP13, PHOSPHO2, PIGY, HS3ST1, RP11-156F23.2,
RP13-347D8.7, AC012501.3, RPL7P21, CTC-273B12.7, OR7E117P, PGGT1BP1, USPL1, CSF2RBP1, PABPC1P4, RD3, THAP5P1, RP11-307L3.2, ZNF324, ETNK1, TRIM13, CEP162, OR8A2P, RP4-612C19.1, RPS15AP6, CTC-512J14.5, RP11-262M14.2, CAGE1, SLC60A2P1, NLRP9P1, ADAM18,
TRBV22-1, ETF1P1, RP11-142L4.2, RPL15P1, VN1R82P, RP11-195F19.29, RP11-793K1.1, RP11-271K11.5, ABHD17AP1, KRT82, PPIAP24, PRDX3P1, PAN3, ZNF528, AMFR, RPL26P30, TEX55, RPS12P20, RP11-572M11.2, MTCYBP3, MTND6P18, RP11-232D9.1, CCDC81, RP11-90H3.1, ANKRD66,
DCAF1, NSFP1, ZNF559, TRBVB, RP11-305M3.2, TSSK1A, FBXL4, Z69890.1, ATAD2B, NUDT17, C3orf49, ZNF443, RP11-720N19.1, MTND4P14, CFL1P4, GTF2H5, RP11-476C8.2, COQ5, KRT8P50, PHB1P1, FAM107A, MIXL1, NDUFAF4P1, RP5-988G15.1, OCM,
RP5-1009N12.1, WFDC11, SH3GL1P1, OR9A1P, INSYN2B, ZNF770, RP11-108O10.8, RP11-104C4.6, NLRP2B, BROX, RP11-674I16.1, SPTLC2, RP11-40H20.5, CTD-2290P7.1, TBC1D29P, MLLT3, HAUS6P1, RPS6KA6, PDK3, CTD-2319I12.10, RPS27P14, PSMC1P12, RP11-613C6.4, COMMD10, YWHAZP3,
RHOXF2B, RP11-154D6.2, RP11-396M11.1, CCNG2, ZSCAN26, MTHFD1P1, RP11-640B6.1, RP11-638I2.10, CDNF, RP4-728D4.3, CTC-281F24.2, ZNF835, SINHCAFP3, AC073052.1, RP11-337A23.5, ZNF30, SNRPGP2, TTPAL, RP11-313M3.1, TERF1P5, RP11-24B13.2, AC006509.7, KCNJ15, LRRTM3, RP11-556O9.4,
RPL5P14, HMGN1P14, RP11-336N8.3, TEFM, PEX12, TPK1, RAB11FIP1, ACTG1P16, BTBD7P1, RP11-333A23.2, XXBAC-BPG248L24.12, RP11-863K10.4, RP3-393P12.1, NTAN1P2, RP11-38O23.4, GTF2IP13, MYNN, VN1R5, TSSK4, OR8B7P, L34079.2, GGTLC5P, LIPJ, ZDHHC17, EXOC1

Transcription factor: ZNF799 (zinc finger protein 799)
